Sclerosing rhabdomyosarcoma
Homo sapiens, DisGeNET, all sources

UMLS: C4048700
Class: Neoplastic Process

Score below 0.1, mostly text-mined (9):
FOXO1, EWSR1, MYOD1, NFATC2, PAX3, PAX7, CIC, BCOR, VGLL2
